protein-containing complex assembly
Sus scrofa, Gene Ontology annotations

The aggregation, arrangement and bonding together of a set of macromolecules to form a protein-containing complex.

Identifier: GO:0065003
Synonyms: cellular protein complex assembly
Parent terms: is a cellular component assembly; is a protein-containing complex organization
Child terms with annotated genes: MHC protein complex assembly (11); peptide antigen assembly with MHC protein complex (11); SRP-dependent cotranslational protein targeting to membrane, signal sequence recognition (8); tubulin complex assembly (5); signal complex assembly (2); transforming growth factor beta receptor complex assembly (1); NADH dehydrogenase complex assembly (32); SCF complex assembly (2); COP9 signalosome assembly (4); synaptic vesicle priming (13); cytochrome complex assembly (39); protein-RNA complex assembly (158); mitochondrial respiratory chain complex assembly (82); integrin activation (7); respiratory chain complex II assembly (5); SNARE complex assembly (10); SAGA complex assembly (1); TCR signalosome assembly (1); proteasome assembly (15); pore complex assembly (16); COPII vesicle coat assembly (10); clathrin coat assembly (16); chaperone-mediated protein complex assembly (14); protein polymerization (61); protein complex oligomerization (191); kinetochore assembly (26); dense core granule priming (2); radial spoke assembly (2); protein-DNA complex assembly (91); protein-lipid complex assembly (15); proton-transporting two-sector ATPase complex assembly (11); mitochondrial outer membrane translocase complex assembly (2); axonemal dynein complex assembly (28); podosome assembly (3); DNA repair complex assembly (7); ripoptosome assembly (2); canonical inflammasome complex assembly (2); AIM2 inflammasome complex assembly (1); non-canonical inflammasome complex assembly (1); integrator complex assembly (1); heterotrimeric G-protein complex assembly (1); beta-catenin destruction complex assembly (1); Wnt signalosome assembly (1); eukaryotic translation initiation factor 2 complex assembly (1); TORC1 complex assembly (2); RNA polymerase II core complex assembly (1)
Aspect: biological process
Further genes annotated only to more specific terms: 789
Evidence codes: IEA electronic annotation; ISS sequence or structural similarity

Genes annotated directly (3):
- CAPN3 (calpain 3): involved in, ISS
- SLC2A1 (solute carrier family 2 member 1): involved in, ISS; IEA
- SOX9 (SRY-box transcription factor 9): involved in, IEA; ISS

Genes annotated directly: involved in, IEA (42):
ADD2, AIMP2, ANKS4B, APC, ATPAF1, AXIN1, BECN1, CD247, DET1, DHX9, DMTN, DNAJB12, DNAJB14, DRC1, FGG, FREY1, GMNN, HES1, HES5, HSF1, JCHAIN, KMT2A, LAMC1, MDM2, MITF,
NEMF, OTX2, PARD6B, PML, PPID, RIMS1, SNX9, SSBP3, TEAD2, TFAP4, TIAM1, TRAF2, TSPAN4, USP25, WDR19, YAP1, ZW10
